Factor: IRF1 (interferon regulatory factor 1) (part 5 of 5)
Species: Homo sapiens
Database: GTRD 20.06
Method: at least one ChIP-seq meta-cluster of the factor in the promoter, -1000 to +100 bp from the transcription start site

Bound genes, continued:
S100A6 S100A9 S100P S100PBP SAAL1 SAC3D1 SACK1A SACK1B SACK1D SACK1E SACK1G SACK1H SACM1L SACS SAE1 SAFB SAFB2 SAILR SALL2 SAMD10 SAMD12 SAMD13 SAMD3 SAMD4A SAMD4B
SAMD9 SAMD9L SAMHD1 SAMM50 SAMM50P1 SAMMSON SAMSN1 SAMSN1-AS1 SAMTOR SAP130 SAP18 SAP30 SAP30-DT SAP30BP SAP30BP-AS1 SAP30L SAP30L-AS1 SAPCD2 SAR1A SAR1B SARAF SARM1 SARNP SARS1 SARS2
SART1 SART3 SASH1 SASS6 SAT1 SAT1-DT SAT2 SATB1 SATB2 SAV1 SAXO1 SAXO2 SAXO5 SAXO6 SAYSD1 SBDS SBDSP1 SBF1 SBF2 SBF2-AS1 SBK2 SBNO1 SBNO1-AS1 SBNO2 SC5D
SCAANT1 SCAF1 SCAF11 SCAF4 SCAF8 SCAI SCAMP1 SCAMP1-AS1 SCAMP2 SCAMP3 SCAMP4 SCAMP5 SCAND1 SCAND3 SCAND3-AS1 SCAP SCAPER SCARA5 SCARB1 SCARB2 SCARF1 SCARNA13 SCARNA16 SCARNA2 SCAT8
SCCPDH SCD SCEL SCFD1 SCFD2 SCG3 SCG5 SCHLAP1 SCIMP SCIRT SCLT1 SCLY SCN11A SCN1B SCN4A SCN4B SCN5A SCN9A SCNN1A SCO1 SCOC SCP2 SCPEP1 SCRIB SCRN2
SCRN3 SCUBE1-AS1 SCUBE2 SCYL1 SCYL2 SCYL3 SDAD1 SDAD1P1 SDC1 SDCBP SDCBP2 SDCBP2-AS1 SDCCAG8 SDE2 SDF2 SDF2L1 SDF4 SDHA SDHAF1 SDHAF2 SDHAF3 SDHAP1 SDHAP2 SDHAP3 SDHAP4
SDHB SDHC SDHD SDK1 SDK2 SDR16C5 SDR39U1 SDR42E1 SDSL SEC11A SEC11C SEC13 SEC14L1 SEC14L2 SEC14L5 SEC16A SEC1P SEC22A SEC22B SEC22C SEC23A SEC23A-AS1 SEC23B SEC23IP SEC24A
SEC24C SEC24D SEC31A SEC61A1 SEC61A2 SEC61B SEC61G SEC61G-DT SEC62 SEC63 SECISBP2 SECISBP2L SECTM1 SEH1L SEL1L SEL1L2 SEL1L3 SELENBP1 SELENOF SELENOH SELENOI SELENOK SELENOM SELENOO SELENOOLP
SELENOP SELENOS SELENOW SELL SELPLG SEM1 SEMA3B SEMA3C SEMA3F SEMA3G SEMA4A SEMA4B SEMA4C SEMA4D SEMA4F SEMA6A SEMA6B SEMA6C SEMA7A SEMG1 SENCR SENP1 SENP3 SENP5 SENP6
SENP7 SENP8 SEPHS1 SEPSECS SEPTIN1 SEPTIN10 SEPTIN11 SEPTIN2 SEPTIN4 SEPTIN4-AS1 SEPTIN5 SEPTIN6 SEPTIN7 SEPTIN7-DT SEPTIN7P1 SEPTIN7P13 SEPTIN7P2 SEPTIN7P9 SEPTIN8 SEPTIN9 SEPTIN9-DT SERAC1 SERBP1 SERF2 SERGEF
SERHL SERHL2 SERINC1 SERINC3 SERINC4 SERINC5 SERP1 SERPINA1 SERPINA2 SERPINB1 SERPINB2 SERPINB5 SERPINB6 SERPINB8 SERPINB9 SERPINE2 SERPINH1 SERPINI1 SERTAD1 SERTAD2 SERTAD3 SERTAD3-AS1 SESN1 SESN2 SESN3
SESTD1 SET SETD1A SETD1B SETD2 SETD3 SETD4 SETD5 SETD6 SETD9 SETDB1 SETDB2 SETMAR SETP11 SETP6 SETX SEZ6 SEZ6L2 SF1 SF3A1 SF3A2 SF3A3 SF3B1 SF3B2 SF3B3
SF3B4 SF3B5 SF3B6 SFI1 SFMBT1 SFN SFPQ SFR1 SFSWAP SFT2D1 SFT2D2 SFT2D3 SFTA2 SFTPA2 SFXN1 SFXN2 SFXN3 SFXN4 SFXN5 SGF29 SGIP1 SGK1 SGK2 SGK3 SGMS1
SGMS2 SGO1 SGO2 SGPP1 SGPP2 SGSH SGSM2 SGSM3 SGTA SH2B1 SH2B2 SH2B3 SH2D2A SH2D3A SH2D3C SH2D4A SH2D5 SH2D6 SH3BGR SH3BGRL SH3BGRL2 SH3BGRL3 SH3BP1 SH3BP2 SH3BP4
SH3BP5L SH3D19 SH3GL1 SH3GLB1 SH3GLB2 SH3PXD2A-AS1 SH3PXD2B SH3RF2 SH3TC1 SH3TC2-DT SH3YL1 SHANK2 SHARPIN SHB SHBG SHC1 SHC4 SHF SHFL SHH SHISA4 SHISA5 SHKBP1 SHLD1 SHLD2
SHLD3 SHOC1 SHOC2 SHPK SHPRH SHQ1 SHROOM1 SHROOM2 SHROOM3 SIAE SIAH1 SIAH2 SIDT1 SIDT2 SIGIRR SIGLEC6 SIGLEC7 SIGLECL1 SIGMAR1 SIK2 SIK3 SIKE1 SIL1 SIN3A SIN3B
SINHCAF SIPA1 SIPA1L1 SIPA1L1-AS1 SIPA1L3 SIRAL1 SIRAL2 SIRPA SIRPB1 SIRT1 SIRT2 SIRT3 SIRT4 SIRT5 SIRT6 SIRT7 SIVA1 SIX3-AS1 SIX4 SIX5 SKA1 SKA2 SKA3 SKAP1 SKAP1-AS2
SKAP2 SKI SKIC2 SKIC3 SKIC8 SKIDA1 SKIL SKOR1 SKP1 SKP2 SLA SLAIN2 SLAMF7 SLAMF8 SLBP SLC10A3 SLC11A1 SLC11A2 SLC12A4 SLC12A5 SLC12A5-AS1 SLC12A6 SLC12A8 SLC12A9 SLC12A9-AS1
SLC13A3 SLC15A2 SLC15A3 SLC15A4 SLC16A1 SLC16A10 SLC16A13 SLC16A3 SLC16A5 SLC16A6 SLC16A7 SLC17A3 SLC17A5 SLC17A7 SLC17A9 SLC18A1 SLC18B1 SLC19A1 SLC19A2 SLC1A3 SLC1A4 SLC1A5 SLC20A1 SLC20A2 SLC22A11
SLC22A23 SLC22A31 SLC22A4 SLC22A5 SLC23A1 SLC24A1 SLC25A1 SLC25A10 SLC25A11 SLC25A12 SLC25A13 SLC25A14 SLC25A16 SLC25A17 SLC25A19 SLC25A20 SLC25A21 SLC25A22 SLC25A23 SLC25A24 SLC25A25 SLC25A26 SLC25A27 SLC25A28 SLC25A29
SLC25A3 SLC25A30 SLC25A32 SLC25A33 SLC25A35 SLC25A36 SLC25A37 SLC25A38 SLC25A39 SLC25A4 SLC25A40 SLC25A42 SLC25A43 SLC25A44 SLC25A45 SLC25A46 SLC25A5 SLC25A5-AS1 SLC25A51 SLC25A53 SLC25A6 SLC26A11 SLC26A2 SLC26A6 SLC27A1
SLC27A3 SLC27A4 SLC27A5 SLC28A2-AS1 SLC29A1 SLC29A2 SLC2A1 SLC2A1-DT SLC2A11 SLC2A13 SLC2A14 SLC2A4 SLC2A4RG SLC2A5 SLC2A6 SLC2A8 SLC2A9 SLC2A9-AS1 SLC30A1 SLC30A10 SLC30A5 SLC30A6 SLC30A6-DT SLC30A7 SLC30A9
SLC31A1 SLC31A2 SLC33A1 SLC33A2 SLC34A2 SLC35A1 SLC35A2 SLC35A3 SLC35A4 SLC35A5 SLC35B1 SLC35B2 SLC35B3 SLC35B4 SLC35C1 SLC35D1 SLC35D2 SLC35D4 SLC35E1 SLC35E2B SLC35E3 SLC35F2 SLC35F5 SLC35F6 SLC35G1
SLC35G2 SLC35H1 SLC36A1 SLC36A4 SLC37A1 SLC37A2 SLC37A3 SLC37A4 SLC38A1 SLC38A10 SLC38A12 SLC38A2 SLC38A2-AS1 SLC38A4-AS1 SLC38A6 SLC38A7 SLC38A9 SLC39A1 SLC39A10 SLC39A11 SLC39A13 SLC39A14 SLC39A3 SLC39A4 SLC39A6
SLC39A7 SLC39A8 SLC39A9 SLC3A2 SLC40A1 SLC41A1 SLC41A2 SLC41A3 SLC41A3-AS1 SLC43A1 SLC43A2 SLC43A3 SLC44A1 SLC44A2 SLC44A4 SLC45A4 SLC46A3 SLC47A2 SLC48A1 SLC49A3 SLC49A4 SLC4A10 SLC4A11 SLC4A1AP SLC4A2
SLC4A4 SLC4A7 SLC4A8 SLC50A1 SLC51A SLC52A2 SLC52A3 SLC5A2 SLC5A6 SLC60A1 SLC60A2 SLC60A2-DT SLC61A1 SLC66A1 SLC66A1LP SLC66A2 SLC66A3 SLC67A1 SLC68A1 SLC6A12 SLC6A6 SLC6A8 SLC71A1 SLC71A2 SLC71A3P
SLC75A1 SLC7A11 SLC7A11-AS1 SLC7A2 SLC7A5 SLC7A5P1 SLC7A6OS SLC7A7 SLC7A8 SLC8A1 SLC8A2 SLC8B1 SLC9A1 SLC9A3-OT1 SLC9A5 SLC9A6 SLC9A7 SLC9A8 SLC9B1 SLC9B2 SLC9C2 SLC9D1 SLCO2B1 SLCO3A1 SLCO4A1
SLCO4A1-AS1 SLCO4C1 SLCO5A1 SLCO5A1-AS1 SLF1 SLF2 SLFN11 SLFN13 SLFN5 SLIRP SLIRP-OT1 SLITRK3 SLK SLMAP SLPI SLTM SLU7 SLX4 SLX4IP SLX9 SMAD1 SMAD2 SMAD3 SMAD5 SMAD6
SMAD7 SMAGP SMAP1 SMAP2 SMARCA2 SMARCA4 SMARCA5 SMARCAD1 SMARCAD1-DT SMARCAL1 SMARCC1 SMARCD1 SMARCD2 SMARCD3 SMARCE1 SMC1A SMC1B SMC2 SMC3 SMC4 SMC6 SMCO4 SMCR8 SMDT1 SMG1
SMG1P1 SMG1P3 SMG1P5 SMG5 SMG6 SMG7 SMG7-AS1 SMG8 SMG9 SMIM1 SMIM10L1 SMIM10L2A SMIM10L2B SMIM12 SMIM13 SMIM14 SMIM14-DT SMIM15 SMIM19 SMIM2-AS1 SMIM20 SMIM24 SMIM26 SMIM29 SMIM30
SMIM31 SMIM35 SMIM7 SMIM9 SMKR1 SMN2 SMNDC1 SMOX SMPD1 SMPD2 SMPD3 SMPD4 SMPD4BP SMPDL3B SMS SMTN SMU1 SMUG1 SMURF1 SMURF2 SMYD3 SMYD4 SMYD5 SNAI1 SNAI3
SNAI3-AS1 SNAP23 SNAP25 SNAP25-AS1 SNAP29 SNAP47 SNAP91 SNAPC1 SNAPC2 SNAPC3 SNAPC4 SNAPC5 SNAPIN SND1 SNED1 SNF8 SNHG1 SNHG10 SNHG11 SNHG12 SNHG15 SNHG16 SNHG17 SNHG19 SNHG20
SNHG21 SNHG25 SNHG26 SNHG28 SNHG29 SNHG3 SNHG31 SNHG32 SNHG33 SNHG4 SNHG5 SNHG7 SNHG8 SNIP1 SNORA10 SNORA13 SNORA16A SNORA21 SNORA24 SNORA26 SNORA44 SNORA48 SNORA50C SNORA54 SNORA56
SNORA57 SNORA61 SNORA62 SNORA64 SNORA73A SNORA74D SNORA78 SNORA7A SNORA9 SNORD101 SNORD104 SNORD114-1 SNORD114-21 SNORD114-22 SNORD114-28 SNORD118 SNORD12C SNORD13 SNORD15A SNORD1A SNORD1B SNORD1C SNORD2 SNORD22 SNORD25
SNORD26 SNORD27 SNORD28 SNORD35B SNORD3J SNORD42B SNORD43 SNORD45C SNORD46 SNORD48 SNORD50B SNORD52 SNORD54 SNORD55 SNORD58B SNORD59A SNORD60 SNORD61 SNORD82 SNORD84 SNORD95 SNRK SNRNP200 SNRNP25 SNRNP27
SNRNP35 SNRNP40 SNRNP48 SNRNP70 SNRPA SNRPA1 SNRPA1-DT SNRPB SNRPB2 SNRPC SNRPD1 SNRPD2 SNRPD3 SNRPE SNRPF SNRPF-DT SNRPG SNTA1 SNTB1 SNTB2 SNU13 SNUPN SNW1 SNX1 SNX10
SNX10-AS1 SNX11 SNX12 SNX14 SNX15 SNX16 SNX17 SNX18 SNX19 SNX2 SNX20 SNX21 SNX22 SNX24 SNX25 SNX25P1 SNX27 SNX29 SNX3 SNX30 SNX30-DT SNX31 SNX32 SNX33 SNX4
SNX5 SNX6 SNX7 SNX8 SOAT1 SOCS1 SOCS2 SOCS2-AS1 SOCS3 SOCS3-DT SOCS4 SOCS5 SOCS7 SOD1 SOD2 SON SORBS1 SORBS2 SORBS3 SORD SORD2P SORL1 SORT1 SOS1 SOS2
SOWAHB SOWAHC SOX12 SOX13 SOX2-OT SOX4 SOX6 SP1 SP100 SP110 SP140 SP140L SP2 SP3 SP4 SP5 SP7 SP8 SPA17 SPACA1 SPACA3 SPACA5 SPACA6 SPACA9 SPAG1
SPAG16 SPAG17 SPAG4 SPAG5 SPAG7 SPAG8 SPAG9 SPARC SPART SPART-AS1 SPAST SPATA1 SPATA13 SPATA17 SPATA2 SPATA20 SPATA24 SPATA2L SPATA32 SPATA33 SPATA4 SPATA41 SPATA6 SPATA6L SPATA7
SPATC1 SPATC1L SPATS2L SPC24 SPC25 SPCS1 SPCS2 SPCS3 SPDEF SPDL1 SPDYC SPECC1 SPECC1L SPECC1L-ADORA2A SPEF1 SPEF2 SPEN SPEN-AS1 SPESP1 SPG11 SPG21 SPHAR SPHK1 SPHK2 SPI1
SPICE1 SPIDR SPIN2B SPINDOC SPINK4 SPINK5 SPINT1 SPINT1-AS1 SPINT2 SPIRE1 SPIRE2 SPMIP4 SPMIP8 SPNS1 SPNS3 SPOCD1 SPOP SPOUT1 SPPL2A SPPL2B SPPL3 SPRED1 SPRED2 SPRED3 SPRING1
SPRR3 SPRTN SPRY1 SPRY2 SPRY3 SPRY4 SPRYD3 SPRYD4 SPRYD7 SPSB1 SPSB3 SPTA1 SPTB SPTBN4 SPTLC1 SPTLC2 SPTSSA SPTSSB SPTY2D1 SQLE SQLE-DT SQOR SQSTM1 SRA1 SRBD1
SRC SRCAP SRCAP-AS1 SRCIN1 SRD5A1 SRD5A3 SRD5A3-AS1 SREBF1 SREBF2 SREK1 SREK1IP1 SRF SRFBP1 SRGAP1 SRGAP2 SRGAP2C SRGAP3 SRGN SRI SRM SRP14 SRP14-DT SRP19 SRP54 SRP68
SRP72 SRP9 SRPK1 SRPK2 SRPK3 SRPRA SRPRB SRR SRRD SRRM1 SRRM2 SRRM2-AS1 SRRM3 SRRM5 SRRT SRSF1 SRSF10 SRSF11 SRSF2 SRSF3 SRSF4 SRSF5 SRSF6 SRSF7 SRSF8
SRSF9 SRXN1 SS18 SS18L1 SS18L2 SSB SSBP1 SSBP2 SSBP3 SSC4D SSH1 SSH2 SSNA1 SSPN SSPN-AS1 SSR1 SSR1P2 SSR2 SSR3 SSR4 SSR4P1 SSRP1 SSTR1 SSTR5 SSTR5-AS1
SSU72 SSU72-AS1 SSX1 SSX2IP ST13 ST20 ST20-MTHFS ST3GAL1 ST3GAL2 ST3GAL3 ST3GAL4 ST3GAL5 ST3GAL6 ST6GAL1 ST6GAL2 ST6GALNAC2 ST6GALNAC4 ST6GALNAC6 ST7-AS1 ST7-OT4 ST7L ST8SIA4 STAG1 STAG1-DT STAG2
STAG3 STAG3L4 STAG3L5P STAM STAM-DT STAM2 STAMBP STAP2 STARD10 STARD3 STARD3NL STARD4 STARD5 STARD6 STARD7 STARD8 STARD9 STAT1 STAT2 STAT3 STAT4-AS1 STAT5A STAT6 STAU1 STAU2
STAU2-AS1 STC2 STEAP1 STEAP1B-AS1 STEAP2 STEAP2-AS1 STEAP3 STEAP4 STEEP1 STIL STIM1 STIM2 STIM2-AS1 STIMATE STIMATE-MUSTN1 STING1 STIP1 STK10 STK11 STK11IP STK16 STK17A STK17B STK24 STK25
STK3 STK32C STK35 STK36 STK38 STK38L STK4 STK4-DT STK40 STKLD1 STMN1 STMN3 STMP1 STN1 STOM STOML1 STOML2 STON2 STOX1 STPG1 STPG2 STPG4 STRA6 STRADB STRAP
STRBP STRIP1 STRIP2 STRN STRN3 STRN4 STT3A STT3A-AS1 STT3B STUB1 STUB1-DT STX10 STX11 STX12 STX16 STX16-NPEPL1 STX17 STX18 STX18-AS1 STX19 STX1A STX1B STX2 STX3 STX4
STX5 STX5-DT STX6 STX7 STX8 STXBP1 STXBP2 STXBP3 STXBP4 STXBP5 STXBP5-AS1 STXBP5L STXBP6 STYX STYXL1 SUB1 SUCLG1 SUCLG2 SUCLG2-DT SUCNR1 SUCO SUDS3 SUFU SUGCT SUGP1
SUGP2 SUGT1 SUGT1-DT SUGT1P1 SUGT1P3 SUGT1P4-STRA6LP SUGT1P4-STRA6LP-CCDC180 SULF1 SULF2 SULT1B1 SULT2B1 SULT6B1 SUMF2 SUMO1 SUMO2 SUMO3 SUN1 SUN2 SUOX SUPT16H SUPT20H SUPT3H SUPT4H1 SUPT5H SUPT6H
SUPT7L SUPV3L1 SURF1 SURF2 SURF4 SUSD1 SUSD3 SUSD6 SUV39H1 SUV39H2 SUZ12 SVBP SVIL SVIP SVOP SWI5 SWSAP1 SWT1 SYAP1 SYCE1L SYCE2 SYCE3 SYCP2 SYDE2 SYF2
SYK SYMPK SYN1 SYN2 SYN3 SYNCRIP SYNE1 SYNE2 SYNE3-AS1 SYNE4 SYNGAP1 SYNGR2 SYNGR3 SYNGR4 SYNJ1 SYNJ2 SYNJ2BP SYNJ2BP-COX16 SYNPO SYNPO2 SYNRG SYP SYPL1 SYS1 SYS1-DBNDD2
SYT1 SYT11 SYT12 SYT17 SYT5 SYT7 SYT8 SYT9-AS1 SYTL2 SYTL3 SYTL5 SYVN1 SZRD1 SZT2 TAB1 TAB2 TAB3 TACC1 TACC2 TACC3 TACO1 TADA1 TADA2A TADA2B TADA3
TAF1 TAF10 TAF11 TAF12 TAF13 TAF15 TAF1A TAF1A-AS1 TAF1B TAF1C TAF1D TAF2 TAF3 TAF4 TAF4B TAF5 TAF5L TAF6 TAF6L TAF7 TAF8 TAF9 TAF9B TAFA2 TAGAP
TAGAP-AS1 TAGLN2 TAGLN3 TAL1 TAMM41 TANC1 TANGO2 TANGO6 TANK TAOK1 TAOK2 TAOK3 TAP1 TAP2 TAPBP TAPBPL TAPT1 TARBP1 TARBP2 TARDBP TARS1 TARS2 TARS3 TAS1R1 TAS1R3
TAS2R42 TASL TASOR TASOR2 TASP1 TAT-AS1 TATDN1 TATDN2 TATDN3 TAX1BP1 TAX1BP1-AS1 TAX1BP3 TBC1D1 TBC1D10A TBC1D10B TBC1D12 TBC1D13 TBC1D14 TBC1D15 TBC1D16 TBC1D17 TBC1D19 TBC1D2 TBC1D20 TBC1D22A
TBC1D22B TBC1D23 TBC1D25 TBC1D2B TBC1D31 TBC1D32 TBC1D3P5 TBC1D4 TBC1D5 TBC1D8 TBC1D8-AS1 TBC1D8B TBC1D9 TBCA TBCB TBCC TBCCD1 TBCD TBCK TBILA TBK1 TBKBP1 TBL1X TBL1XR1 TBL2
TBL3 TBP TBPL1 TBX18 TBX3 TBX6 TBXAS1 TC2N TCAF1 TCAIM TCAM1P TCEA1 TCEA2 TCEAL8 TCEANC TCEANC2 TCERG1 TCF12 TCF15 TCF19 TCF25 TCF3 TCF4 TCF7 TCF7L1
TCF7L2 TCFL5 TCHP TCIRG1 TCN1 TCN2 TCOF1 TCP1 TCP11L1 TCP11L2 TCTA TCTN1 TCTN2 TCTN3 TDG TDP1 TDP2 TDRD3 TDRD7 TDRG1 TDRKH TDRKH-AS1 TEAD1 TEAD2 TEAD3
TEAD4 TEC TECPR1 TECPR2 TECR TEDC1 TEDC2 TEF TEFM TELO2 Telomerase-vert TEN1 TEN1-CDK3 TENM2 TENM3 TENM4 TENT2 TENT4A TENT4B TENT5A TENT5B TENT5C TENT5C-DT TEP1 TEPSIN
TERC TERF1 TERF2 TESK1 TESK2 TESMIN TESPA1 TET1 TET2 TET3 TEX10 TEX12 TEX14 TEX15 TEX2 TEX22 TEX261 TEX264 TEX30 TEX38 TEX41 TFAM TFAP2A TFAP4 TFB1M
TFB2M TFCP2 TFDP1 TFDP2 TFDP3 TFE3 TFEB TFEC TFF1 TFF2 TFG TFIP11 TFIP11-DT TFPI TFPT TFR2 TFRC TG TGDS TGFA TGFB1 TGFB2 TGFB3 TGFBI TGFBR1
TGFBR2 TGFBR3 TGIF1 TGIF2 TGM2 TGOLN2 TGS1 THADA THAP1 THAP10 THAP11 THAP12 THAP2 THAP3 THAP4 THAP5 THAP6 THAP7 THAP7-AS1 THAP8 THAP9 THAP9-AS1 THBS1 THBS3 THBS3-AS1
THBS4 THEM4 THEM6 THG1L THNSL1 THOC1 THOC2 THOC3 THOC5 THOC6 THOC7 THOP1 THRA THRAP3 THSD4 THSD7A THTPA THUMPD1 THUMPD3 THUMPD3-AS1 THYN1 TIA1 TIAL1 TICAM1 TICAM2
TICRR TIFA TIFAB TIGAR TIGD1 TIGD2 TIGD3 TIGD4 TIGD5 TIGD6 TIGD7 TIMCC TIMELESS TIMM10 TIMM10B TIMM13 TIMM17A TIMM17B TIMM21 TIMM22 TIMM23 TIMM23B TIMM29 TIMM44 TIMM50
TIMM8A TIMM8B TIMM9 TIMMDC1 TINAG TINAGL1 TINF2 TIPARP TIPE1 TIPIN TIPRL TJAP1 TJP1 TJP2 TJP3 TK1 TK2 TKFC TKT TLCD1 TLCD2 TLCD3B TLCD5 TLDC2 TLE2
TLE3 TLE4 TLE5 TLE6 TLK1 TLK2 TLL1 TLL2 TLN1 TLN2 TLNRD1 TLR1 TLR3 TLR4 TLR5 TLR6 TLR7 TLR8 TM2D1 TM2D2 TM2D3 TM4SF1 TM4SF1-AS1 TM4SF19 TM4SF19-AS1
TM4SF4 TM4SF5 TM7SF2 TM7SF3 TM9SF1 TM9SF2 TM9SF3 TM9SF4 TMA16 TMA7 TMBIM1 TMBIM4 TMBIM6 TMC1 TMC4 TMC5-AS1 TMC6 TMCC1 TMCC1-DT TMCC2 TMCC3 TMCO1 TMCO4 TMCO5A TMCO6
TMED1 TMED10 TMED2 TMED4 TMED5 TMED7 TMED7-TICAM2 TMED8 TMED9 TMEM101 TMEM102 TMEM105 TMEM106A TMEM106B TMEM107 TMEM109 TMEM109-DT TMEM11 TMEM11-DT TMEM115 TMEM116 TMEM120A TMEM120B TMEM121B TMEM123
TMEM123-DT TMEM125 TMEM126A TMEM126B TMEM127 TMEM128 TMEM129 TMEM131 TMEM131L TMEM132A TMEM134 TMEM135 TMEM138 TMEM139 TMEM140 TMEM141 TMEM143 TMEM144 TMEM145 TMEM147 TMEM147-AS1 TMEM14A TMEM14B TMEM14B-DT TMEM14C
TMEM150A TMEM150B TMEM154 TMEM156 TMEM160 TMEM161A TMEM161B TMEM161B-DT TMEM164 TMEM165 TMEM167A TMEM167B TMEM167B-DT TMEM168 TMEM169 TMEM170A TMEM170B TMEM175 TMEM177 TMEM178A TMEM179B TMEM18 TMEM18-DT TMEM181 TMEM183A
TMEM184A TMEM184C TMEM185A TMEM185B TMEM186 TMEM187 TMEM191A TMEM191B TMEM191C TMEM192 TMEM198 TMEM198B TMEM200A TMEM200B TMEM201 TMEM203 TMEM205 TMEM208 TMEM209 TMEM212 TMEM214 TMEM216 TMEM217 TMEM218 TMEM219
TMEM222 TMEM223 TMEM229B TMEM230 TMEM231 TMEM232 TMEM234 TMEM237 TMEM238 TMEM238L TMEM242 TMEM243 TMEM245 TMEM248 TMEM25 TMEM250 TMEM254 TMEM255B TMEM256 TMEM258 TMEM259 TMEM260 TMEM263 TMEM263-DT TMEM267
TMEM268 TMEM273 TMEM30A-DT TMEM33 TMEM35B TMEM38A TMEM38B TMEM39A TMEM39B TMEM40 TMEM41A TMEM41B TMEM42 TMEM43 TMEM44 TMEM45A TMEM45B TMEM50A TMEM50B TMEM51 TMEM51-AS1 TMEM52 TMEM53 TMEM54 TMEM59
TMEM60 TMEM62 TMEM63A TMEM63B TMEM63C TMEM65 TMEM67 TMEM68 TMEM69 TMEM70 TMEM71 TMEM72-AS1 TMEM74 TMEM79 TMEM86A TMEM87A TMEM87B TMEM8B TMEM9 TMEM91 TMEM92 TMEM94 TMEM97 TMEM97P1 TMEM9B
TMIGD1 TMIGD3 TMOD1 TMOD3 TMPO TMPO-AS1 TMPOP2 TMPPE TMPRSS11E TMPRSS15 TMPRSS3 TMPRSS4 TMSB10 TMSB15B TMSB4X TMSB4XP4 TMT1A TMT1B TMTC2 TMTC4 TMUB2 TMX1 TMX2 TMX2-CTNND1 TMX3
TMX4 TNC TNF TNFAIP1 TNFAIP2 TNFAIP3 TNFAIP6 TNFAIP8 TNFRSF10A TNFRSF10A-DT TNFRSF10B TNFRSF10B-AS1 TNFRSF14 TNFRSF19 TNFRSF1A TNFRSF1B TNFRSF8 TNFSF10 TNFSF13B TNFSF15 TNFSF18 TNFSF8 TNFSF9 TNIK TNIP1
TNIP2 TNIP3 TNK1 TNK2 TNKS TNKS2 TNKS2-DT TNNC2 TNNI2 TNNI3 TNNT1 TNNT2 TNPO1 TNPO2 TNPO3 TNRC18 TNRC6A TNRC6B TNRC6C TNRC6C-AS1 TNS2 TNS2-AS1 TNS3 TOB1 TOB1-AS1
TOB2 TOE1 TOGARAM1 TOLLIP TOLLIP-DT TOM1 TOM1L1 TOM1L2 TOMM20 TOMM22 TOMM34 TOMM40 TOMM40L TOMM5 TOMM6 TOMM7 TOMM70 TONSL TOP1 TOP1MT TOP2A TOP2B TOP3A TOP3B TOP6BL
TOPBP1 TOPORS TOR1A TOR1AIP1 TOR1AIP2 TOR1B TOR2A TOR3A TOR4A TOX2 TOX3 TOX4 TP53 TP53BP1 TP53BP2 TP53I13 TP53INP1 TP53INP2 TP53RK TP53TG1 TP53TG5 TP63 TPBG TPCN1 TPCN2
TPD52 TPD52L1 TPD52L2 TPGS1 TPI1 TPI1P2 TPK1 TPM1 TPM3 TPM3P9 TPM4 TPMT TPO TPP1 TPP2 TPPP TPR TPRA1 TPRG1 TPRG1L TPRKB TPRN TPRXL TPST2 TPT1
TPTEP1 TPX2 TRA2A TRA2B TRABD TRABD-AS1 TRABD2B TRADD TRAF1 TRAF2 TRAF3IP2 TRAF3IP2-AS1 TRAF4 TRAF6 TRAF7 TRAFD1 TRAIP TRAJ7 TRAK1 TRAK2 TRAM1 TRAM1L1 TRAM2 TRAM2-AS1 TRAP1
TRAPPC1 TRAPPC10 TRAPPC11 TRAPPC12 TRAPPC13 TRAPPC14 TRAPPC2 TRAPPC2B TRAPPC2L TRAPPC3 TRAPPC3L TRAPPC4 TRAPPC5 TRAPPC6A TRAPPC6B TRAPPC8 TRAPPC9 TRAV13-2 TRBJ2-1 TRBJ2-2 TRBJ2-2P TRBJ2-3 TRBV30 TRBV7-3 TRBV8-1
TRCR1 TRD-AS1 TRDMT1 TREH TREM1 TRERF1 TREX1 TREX2 TRG-AS1 TRGJP1 TRGJP2 TRGV1 TRGV7 TRHDE TRIAP1 TRIB1 TRIB2 TRIB3 TRIM11 TRIM13 TRIM14 TRIM15 TRIM16 TRIM2 TRIM21
TRIM22 TRIM23 TRIM24 TRIM25 TRIM26 TRIM27 TRIM28 TRIM29 TRIM31 TRIM32 TRIM33 TRIM34 TRIM35 TRIM36 TRIM37 TRIM38 TRIM39 TRIM4 TRIM41 TRIM44 TRIM45 TRIM46 TRIM47 TRIM5 TRIM52
TRIM56 TRIM58 TRIM59 TRIM59-IFT80 TRIM60P14 TRIM61 TRIM62 TRIM63 TRIM65 TRIM68 TRIM69 TRIM7 TRIM8 TRIM9 TRIO TRIOBP TRIP10 TRIP11 TRIP12 TRIP13 TRIP4 TRIP6 TRIQK TRIR TRIT1
TRMO TRMT1 TRMT10A TRMT10C TRMT11 TRMT112 TRMT13 TRMT1L TRMT2A TRMT44 TRMT5 TRMT6 TRMT61B TRMU TRNAU1AP TRNP1 TRNT1 TROAP TRPC4AP TRPC6P9 TRPM1 TRPM2 TRPM4 TRPM7 TRPT1
TRPV2 TRPV3 TRPV4 TRUB1 TRUB2 TSACC TSC1 TSC2 TSC22D1 TSC22D1-AS1 TSC22D2 TSC22D3 TSC22D4 TSEN15 TSEN34 TSEN54 TSFM TSG101 TSGA10 TSKU TSKU-AS1 TSLIG1 TSLIG2 TSLIG3B TSLIG3C
TSN TSNARE1 TSNAX TSNAX-DISC1 TSNAX-DT TSNAXIP1 TSPAN1 TSPAN10 TSPAN12 TSPAN14 TSPAN15 TSPAN17 TSPAN3 TSPAN31 TSPAN33 TSPAN4 TSPAN5 TSPAN8 TSPAN9 TSPO TSPOAP1 TSPOAP1-AS1 TSPYL1 TSPYL2 TSR1
TSR2 TSSC4 TSSK3 TSSK6 TST TSTD2 TSTD3 TTBK1 TTBK2 TTC1 TTC12 TTC12-DT TTC13 TTC14 TTC14-DT TTC16 TTC17 TTC19 TTC21A TTC21B TTC22 TTC23 TTC23L TTC23L-AS1 TTC27
TTC28-AS1 TTC29 TTC3 TTC31 TTC32 TTC33 TTC36-AS1 TTC38 TTC39A TTC39A-AS1 TTC39B TTC39C TTC4 TTC41P TTC5 TTC6 TTC7A TTC7B TTC7B-AS1 TTC8 TTC9 TTC9C TTF1 TTF2 TTI1
TTI2 TTK TTLL1 TTLL10 TTLL11 TTLL12 TTLL13 TTLL3 TTLL4 TTLL5 TTLL7 TTLL9 TTPAL TTTY14 TTYH1 TTYH2 TTYH3 TUBA1A TUBA1B TUBA1C TUBA3FP TUBA4A TUBAP15 TUBB TUBB2A
TUBB2B TUBB3 TUBB4B TUBB6 TUBD1 TUBE1 TUBG1 TUBG2 TUBGCP2 TUBGCP3 TUBGCP4 TUBGCP5 TUBGCP6 TUFM TUFT1 TULP2 TULP3 TUSC2 TUT1 TUT4 TUT7 TVP23B TVP23C TVP23C-CDRT4 TWF1
TWF2 TWF2-DT TWIST2 TWNK TWSG1 TWSG1-DT TXK TXLNA TXLNB TXLNG TXLNGY TXN TXN2 TXNDC11 TXNDC12 TXNDC15 TXNDC16 TXNDC17 TXNDC9 TXNIP TXNL1 TXNL4A TXNL4B TXNRD1 TXNRD1-AS1
TXNRD2 TXNRD3 TYK2 TYMP TYMS TYSND1 TYW1 TYW1B TYW2 TYW3 TYW5 TZMP1 U2AF1 U2AF1L4 U2AF2 U2SURP U2SURP-AS1 UACA UAP1 UAP1L1 UBA1 UBA3 UBA5 UBA52 UBA6
UBA6-DT UBA7 UBAC1 UBAC2 UBAC2-AS1 UBALD1 UBALD2 UBAP1 UBAP2 UBAP2L UBB UBC UBE2A UBE2B UBE2C UBE2D1 UBE2D2 UBE2D3 UBE2E1 UBE2E3 UBE2F UBE2F-SCLY UBE2G1 UBE2G2 UBE2H
UBE2I UBE2J2 UBE2L3 UBE2L6 UBE2M UBE2N UBE2O UBE2Q1 UBE2Q2 UBE2R2 UBE2S UBE2T UBE2V1 UBE2V1P4 UBE2V2 UBE2W UBE2Z UBE3A UBE3B UBE3C UBE3D UBE4A UBE4B UBFD1 UBIAD1
UBL3 UBL4A UBL5 UBL7 UBL7-DT UBN1 UBN2 UBOX5 UBP1 UBQLN1 UBQLN1-AS1 UBQLN2 UBQLN4 UBR1 UBR2 UBR3 UBR4 UBR5 UBR7 UBTD1 UBTD2 UBTF UBXN1 UBXN11 UBXN2A
UBXN4 UBXN6 UBXN7 UBXN8 UCHL3 UCHL5 UCK1 UCKL1 UCKL1-AS1 UCP2 UEVLD UFC1 UFD1 UFD1-AS1 UFL1 UFM1 UFSP1 UFSP2 UGCG UGDH UGDH-AS1 UGGT1 UGGT2 UGP2 UGT2B7
UGT3A2 UGT8 UHMK1 UHRF1 UHRF2 UIMC1 ULBP1 ULBP2 ULBP3 ULK1 ULK3 ULK4 UMAD1 UMLILO UMPS UNC119 UNC119B UNC13A UNC13B UNC13D UNC45A UNC50 UNC5B UNC5B-AS1 UNC5C
UNC5CL UNC79 UNC93B1 UNG UNK UNKL UNKL-AS1 UPF1 UPF2 UPF3A UPF3B UPK2 UPK3B UPP1 UPP2 UPRT UQCC1 UQCC3 UQCC4 UQCC5 UQCC6 UQCR10 UQCR11 UQCRB-AS1 UQCRC1
UQCRC2 UQCRFS1 UQCRFS1-DT UQCRH UQCRQ URAHP URB1 URB2 URGCP URI1 URM1 UROD UROS USB1 USE1 USF1 USF3 USH1G USO1 USP1 USP10 USP11 USP12 USP13 USP14
USP15 USP16 USP17L18 USP17L24 USP19 USP2 USP2-AS1 USP20 USP21 USP22 USP24 USP25 USP27X USP27X-DT USP28 USP3 USP3-AS1 USP30 USP31 USP32 USP33 USP34 USP34-DT USP35 USP36
USP37 USP38 USP38-DT USP39 USP4 USP40 USP42 USP44 USP45 USP46 USP46-DT USP47 USP48 USP49 USP5 USP53 USP54 USP6NL-AS1 USP7 USP7-AS1 USP8 USP9X USPL1 UST UTP11
UTP14A UTP15 UTP18 UTP20 UTP23 UTP25 UTP3 UTP4 UTP6 UTRN UTS2B UVRAG UVSSA UXS1 UXT UXT-AS1 VAC14 VAMP1 VAMP2 VAMP3 VAMP4 VAMP5 VAMP7 VAMP8 VAPA
VAPB VARS1 VARS2 VASN VASP VAT1 Vault-3 VAV1 VAV2 VAV3 VBP1 VCAM1 VCF1 VCF2 VCL VCP VCPIP1 VCPKMT VDAC1 VDAC2 VDAC3 VDR VEGFA VEGFB VEPH1
VEZF1 VEZT VGF VGLL2 VGLL4 VHL VIL1 VILL VIM VIM-AS1 VIPAS39 VIPR1 VIRMA VIRMA-DT VKORC1 VKORC1L1 VLDLR-AS1 VMA12 VMA21 VMA22 VMAC VMP1 VNN2 VNN3P VOPP1
VPS11 VPS13A VPS13B VPS13B-DT VPS13C VPS13D VPS16 VPS18 VPS25 VPS26A VPS26B VPS26C VPS28 VPS29 VPS33A VPS33B VPS33B-DT VPS35 VPS35L VPS36 VPS37A VPS37B VPS37C VPS37D VPS39
VPS41 VPS45 VPS4A VPS4B VPS50 VPS51 VPS52 VPS53 VPS72 VPS8 VPS9D1 VPS9D1-AS1 VRK1 VRK2 VRK3 VRTN VSIG10 VSIG10L VSIR VTA1 VTI1A VTI1B VTN VTRNA1-1 VTRNA1-2
VTRNA1-3 VTRNA2-1 VWA1 VWA3A VWA5A VWA7 VWA8 VWA8-AS1 VWDE WAC WAPL WAPL-DT WARS1 WARS1P1 WARS2 WARS2-AS1 WAS WASF1 WASF2 WASF3 WASF5P WASH3P WASHC2A WASHC2C WASHC2FP
WASHC3 WASHC4 WASHC5 WASL WASL-DT WBP1 WBP11 WBP2 WBP4 WDCP WDFY1 WDFY2 WDFY3 WDFY3-AS2 WDFY4 WDHD1 WDPCP WDR1 WDR11 WDR11-DT WDR12 WDR13 WDR18 WDR19 WDR20
WDR24 WDR25 WDR26 WDR27 WDR3 WDR31 WDR33 WDR35 WDR35-DT WDR36 WDR37 WDR4 WDR41 WDR43 WDR44 WDR45 WDR45B WDR46 WDR47 WDR48 WDR49 WDR5 WDR53 WDR54 WDR55
WDR59 WDR5B WDR5B-DT WDR6 WDR62 WDR7 WDR70 WDR73 WDR74 WDR75 WDR77 WDR81 WDR82 WDR83 WDR83OS WDR87 WDR90 WDR91 WDR93 WDSUB1 WDTC1 WEE1 WEE2-AS1 WFDC2 WFDC21P
WFDC3 WFS1 WHAMM WHAMMP4 WHR1 WHRN WHSC1L2P WIPF1 WIPF2 WIPI1 WIPI2 WIZ WLS WNK1 WNK2 WNK4 WNT11 WNT16 WNT2B WNT5A WNT5B WNT9A WRAP53 WRAP73 WRN
WRNIP1 WSB1 WSB2 WSCD1 WTAP WTAPP1 WWC1 WWC2 WWC2-AS1 WWC3 WWOX WWP1 WWP1-AS1 WWP2 WWTR1 WWTR1-AS1 XAB2 XAF1 XBP1 XDH XIST XKR6 XKR9 XNDC1N XPC
XPNPEP1 XPNPEP2 XPNPEP3 XPO1 XPO4 XPO5 XPO6 XPO7 XPOT XPR1 XRCC1 XRCC2 XRCC3 XRCC4 XRCC5 XRCC6 XRN1 XRN2 XRRA1 XTBD1 XXYLT1 XXYLT1-AS2 XYLB XYLT1 XYLT2
YAP1 YARS1 YARS2 YBEY YBX1 YBX3 YDJC YEATS2 YEATS4 YES1 YIF1A YIF1B YIPF1 YIPF2 YIPF3 YIPF4 YIPF5 YIPF6 YIPF7 YJU2 YJU2B YKT6 YLPM1 YME1L1 YOD1
YPEL1 YPEL2 YPEL3 YPEL5 YRDC YTHDC1 YTHDC2 YTHDF1 YTHDF2 YTHDF3 YWHAB YWHAE YWHAG YWHAH YWHAQ YWHAZ YY1 YY1AP1 Y_RNA Z82244.2 Z93241.1 Z93930.2 Z94721.1 Z95114.4 Z97205.1
Z98752.4 Z98884.1 Z99572.1 Z99758.1 Z99774.1 ZAR1L ZBED11 ZBED3 ZBED3-AS1 ZBED4 ZBED5 ZBED5-AS1 ZBED6 ZBED8 ZBED8L ZBP1 ZBTB1 ZBTB10 ZBTB11 ZBTB11-AS1 ZBTB12 ZBTB14 ZBTB17 ZBTB18 ZBTB20
ZBTB21 ZBTB22 ZBTB24 ZBTB25 ZBTB26 ZBTB3 ZBTB32 ZBTB35 ZBTB37 ZBTB38 ZBTB4 ZBTB40 ZBTB41 ZBTB42 ZBTB43 ZBTB44 ZBTB44-DT ZBTB45 ZBTB47 ZBTB48 ZBTB49 ZBTB5 ZBTB6 ZBTB7A ZBTB7B
ZBTB7C ZBTB8A ZBTB9 ZC2HC1A ZC2HC1C ZC3H10 ZC3H11A ZC3H11B ZC3H12A ZC3H12C ZC3H12D ZC3H13 ZC3H14 ZC3H15 ZC3H18 ZC3H3 ZC3H4 ZC3H6 ZC3H7A ZC3H7B ZC3H8 ZC3HAV1 ZC3HC1 ZCCHC10 ZCCHC17
ZCCHC2 ZCCHC24 ZCCHC4 ZCCHC7 ZCCHC8 ZCCHC9 ZCRB1 ZCWPW1 ZCWPW2 ZDBF2 ZDHHC1 ZDHHC11B ZDHHC12 ZDHHC13 ZDHHC14 ZDHHC16 ZDHHC17 ZDHHC18 ZDHHC2 ZDHHC20 ZDHHC21 ZDHHC23 ZDHHC24 ZDHHC3 ZDHHC4
ZDHHC5 ZDHHC6 ZDHHC7 ZDHHC8 ZDHHC8BP ZDHHC9 ZEB1 ZEB1-AS1 ZEB2 ZEB2-AS1 ZER1 ZFAND1 ZFAND2A ZFAND2A-DT ZFAND2B ZFAND3 ZFAND3-DT ZFAND4 ZFAND5 ZFAND6 ZFAS1 ZFAT ZFC3H1 ZFHX2 ZFHX3
ZFHX3-AS1 ZFHX4 ZFP1 ZFP2 ZFP3 ZFP3-DT ZFP36 ZFP36L1 ZFP36L2 ZFP37 ZFP41 ZFP62 ZFP64 ZFP69 ZFP69B ZFP90 ZFP91 ZFPL1 ZFPM1 ZFPM2 ZFR ZFTRAF1 ZFY ZFYVE1 ZFYVE16
ZFYVE19 ZFYVE21 ZFYVE26 ZFYVE27 ZFYVE28 ZG16B ZGLP1 ZGPAT ZGRF1 ZHX1 ZHX1-C8orf76 ZHX3 ZIC2 ZIK1 ZKSCAN1 ZKSCAN2 ZKSCAN3 ZKSCAN4 ZKSCAN5 ZKSCAN7 ZKSCAN8 ZMAT1 ZMAT2 ZMAT3 ZMAT5
ZMIZ1 ZMIZ1-AS1 ZMIZ2 ZMPSTE24 ZMYM2 ZMYM3 ZMYM4 ZMYM5 ZMYM6 ZMYND11 ZMYND12 ZMYND15 ZMYND19 ZMYND8 ZNF10 ZNF100 ZNF101 ZNF106 ZNF107 ZNF114 ZNF12 ZNF121 ZNF132 ZNF133 ZNF134
ZNF136 ZNF138 ZNF14 ZNF140 ZNF141 ZNF142 ZNF143 ZNF143-AS1 ZNF146 ZNF148 ZNF155 ZNF16 ZNF160 ZNF165 ZNF169 ZNF17 ZNF174 ZNF175 ZNF18 ZNF180 ZNF181 ZNF182 ZNF184 ZNF185 ZNF189
ZNF19 ZNF195 ZNF2 ZNF20 ZNF200 ZNF202 ZNF205 ZNF207 ZNF211 ZNF212 ZNF213 ZNF213-AS1 ZNF214 ZNF217 ZNF219 ZNF22-AS1 ZNF221 ZNF223 ZNF224 ZNF225 ZNF225-AS1 ZNF226 ZNF227 ZNF229 ZNF23
ZNF230 ZNF230-DT ZNF232 ZNF233 ZNF235 ZNF239 ZNF24 ZNF248 ZNF25 ZNF25-DT ZNF250 ZNF251 ZNF252P ZNF253 ZNF254 ZNF256 ZNF257 ZNF26 ZNF260 ZNF263 ZNF264 ZNF266 ZNF267 ZNF268 ZNF271P
ZNF273 ZNF274 ZNF276 ZNF277 ZNF277-AS1 ZNF28 ZNF280A ZNF280B ZNF280C ZNF280D ZNF281 ZNF282 ZNF283 ZNF284 ZNF286A ZNF292 ZNF296 ZNF3 ZNF30 ZNF300 ZNF302 ZNF304 ZNF311 ZNF317 ZNF318
ZNF319 ZNF32 ZNF320 ZNF321P ZNF322 ZNF324 ZNF324B ZNF326 ZNF331 ZNF333 ZNF334 ZNF335 ZNF337 ZNF337-AS1 ZNF33A ZNF33B ZNF34 ZNF341 ZNF341-AS1 ZNF343 ZNF345 ZNF346 ZNF347 ZNF35 ZNF350
ZNF354A ZNF354B ZNF354C ZNF37A ZNF37BP ZNF383 ZNF384 ZNF385A ZNF391 ZNF394 ZNF397 ZNF398 ZNF407 ZNF407-AS1 ZNF408 ZNF410 ZNF414 ZNF416 ZNF417 ZNF419 ZNF420 ZNF425 ZNF426 ZNF426-DT ZNF428
ZNF43 ZNF430 ZNF431 ZNF432 ZNF433 ZNF433-AS1 ZNF436 ZNF436-AS1 ZNF438 ZNF439 ZNF44 ZNF440 ZNF441 ZNF442 ZNF443 ZNF444 ZNF446 ZNF449 ZNF45 ZNF451 ZNF460 ZNF460-AS1 ZNF461 ZNF468 ZNF470
ZNF470-DT ZNF473 ZNF48 ZNF480 ZNF484 ZNF485 ZNF487 ZNF488 ZNF490 ZNF491 ZNF493 ZNF497 ZNF500 ZNF501 ZNF502 ZNF503 ZNF503-AS1 ZNF503-AS2 ZNF506 ZNF507 ZNF510 ZNF511 ZNF511-PRAP1 ZNF512 ZNF513
ZNF514 ZNF516 ZNF517 ZNF518A ZNF519 ZNF524 ZNF526 ZNF530 ZNF532 ZNF542P ZNF543 ZNF544 ZNF546 ZNF547 ZNF548 ZNF549 ZNF550 ZNF551 ZNF552 ZNF554 ZNF555 ZNF556 ZNF557 ZNF558 ZNF559
ZNF559-ZNF177 ZNF561 ZNF561-AS1 ZNF562 ZNF563 ZNF564 ZNF565 ZNF566 ZNF567 ZNF568 ZNF569 ZNF56P ZNF57 ZNF570 ZNF571-AS1 ZNF572 ZNF573 ZNF574 ZNF575 ZNF576 ZNF577 ZNF579 ZNF580 ZNF581 ZNF583
ZNF584 ZNF585A ZNF585B ZNF586 ZNF587 ZNF587B ZNF589 ZNF592 ZNF593 ZNF594 ZNF594-DT ZNF596 ZNF598 ZNF599 ZNF600 ZNF605 ZNF606 ZNF606-AS1 ZNF608 ZNF609 ZNF611 ZNF613 ZNF614 ZNF615 ZNF616
ZNF619 ZNF620 ZNF621 ZNF622 ZNF623 ZNF624 ZNF626 ZNF627 ZNF628 ZNF629 ZNF630 ZNF638 ZNF639 ZNF641 ZNF644 ZNF646 ZNF649-AS1 ZNF652 ZNF652-AS1 ZNF653 ZNF654 ZNF655 ZNF66 ZNF662 ZNF664
ZNF665 ZNF668 ZNF669 ZNF670 ZNF670-ZNF695 ZNF672 ZNF674 ZNF674-AS1 ZNF678 ZNF680 ZNF681 ZNF684 ZNF687 ZNF687-AS1 ZNF688 ZNF689 ZNF691 ZNF691-DT ZNF692 ZNF692-DT ZNF695 ZNF696 ZNF697 ZNF699 ZNF7
ZNF70 ZNF700 ZNF701 ZNF703 ZNF704 ZNF705A ZNF706 ZNF709 ZNF710 ZNF714 ZNF717 ZNF718 ZNF721 ZNF724 ZNF726 ZNF730 ZNF736 ZNF737 ZNF738 ZNF74 ZNF740 ZNF746 ZNF747 ZNF747-DT ZNF749
ZNF75A ZNF75D ZNF76 ZNF761 ZNF764 ZNF765 ZNF766 ZNF767P ZNF768 ZNF77 ZNF770 ZNF771 ZNF772 ZNF773 ZNF774 ZNF775 ZNF776 ZNF778 ZNF778-DT ZNF780A ZNF780B ZNF782 ZNF783 ZNF784 ZNF785
ZNF786 ZNF787 ZNF789 ZNF79 ZNF790 ZNF790-AS1 ZNF791 ZNF799 ZNF8 ZNF8-DT ZNF8-ERVK3-1 ZNF800 ZNF805 ZNF808 ZNF81 ZNF813 ZNF816 ZNF816-ZNF321P ZNF818P ZNF821 ZNF823 ZNF827 ZNF829 ZNF83 ZNF830
ZNF833P ZNF836 ZNF837 ZNF839 ZNF84 ZNF84-DT ZNF841 ZNF843 ZNF844 ZNF845 ZNF850 ZNF850-DT ZNF852 ZNF860 ZNF862 ZNF865 ZNF875 ZNF878 ZNF879 ZNF888 ZNF891 ZNF892 ZNF91 ZNF92 ZNF93
ZNFX1 ZNHIT1 ZNHIT2 ZNHIT3 ZNHIT6 ZNRD2 ZNRF1 ZNRF2 ZNRF3 ZP3 ZPR1 ZRANB2 ZRANB2-DT ZRANB3 ZRSR2 ZSCAN10 ZSCAN12 ZSCAN16 ZSCAN16-AS1 ZSCAN18 ZSCAN2 ZSCAN20 ZSCAN21 ZSCAN22 ZSCAN23
ZSCAN25 ZSCAN26 ZSCAN29 ZSCAN30 ZSCAN31 ZSCAN32 ZSCAN5A ZSCAN5A-AS1 ZSCAN9 ZSWIM1 ZSWIM3 ZSWIM4 ZSWIM6 ZSWIM7 ZSWIM8 ZSWIM9 ZUP1 ZW10 ZWILCH ZWINT ZXDB ZXDC ZYG11A ZYG11B ZYX
ZZEF1 ZZZ3
